Organism: Homo sapiens
Source: Harmonizome dataset InterPro Predicted Protein Domain Annotations
Set type: protein domain
Association: protein-protein domain associations by sequence similarity to domain signatures
Measurement: association by computational motif search

Genes (19):
ATP1A4, ATP13A3, ATP1A2, ATP2B3, ATP13A2, ATP12A, ATP1A3, ATP2A1, ATP2B1, ATP2A3, ATP2B4, ATP1A1, ATP2B2, ATP13A5, ATP4A, ATP2A2, ATP13A4, ATP2C2, ATP2C1

Gene set: Cation-transporting P-type ATPase, N-terminal
Link: https://www.ebi.ac.uk/interpro/entry/IPR004014
